Organism: Mus musculus
Source: Mouse Genome Informatics, Mammalian Phenotype annotations of single-gene genotypes

Genes whose perturbation gives this phenotype (5):
- Bbs1 (Bardet-Biedl syndrome 1): Bbs1<tm1Vcs>/Bbs1<tm1Vcs> PMID:18032602
- Dnah9 (dynein, axonemal, heavy chain 9): Dnah9<em1Hmd>/Dnah9<em1Hmd> PMID:33347437
- Hoatz (HOATZ cilia and flagella associated protein): Hoatz<em1Seta>/Hoatz<em1Seta> PMID:32248064
- Hydin (HYDIN, axonemal central pair apparatus protein): Hydin<hy3>/Hydin<hy3> PMID:18250199
- Mks1 (MKS transition zone complex subunit 1): Mks1<tm1a(EUCOMM)Wtsi>/Mks1<tm1a(EUCOMM)Wtsi> PMID:23454480

Further genes annotated to more specific terms (28):
- Arl6 (ADP-ribosylation factor-like 6)
- Cetn2 (centrin 2)
- Ulk4 (unc-51-like kinase 4)
- Mcidas (multiciliate differentiation and DNA synthesis associated cell cycle protein)
- Dnaaf5 (dynein, axonemal assembly factor 5)
- Cwh43 (cell wall biogenesis 43 C-terminal homolog)
- Pfdn5 (prefoldin 5)
- Bbs7 (Bardet-Biedl syndrome 7)
- Ccdc39 (coiled-coil domain containing 39)
- Tmem67 (transmembrane protein 67)
- Kif6 (kinesin family member 6)
- Pdcd6ip (programmed cell death 6 interacting protein)
- Trip6 (thyroid hormone receptor interactor 6)
- Col18a1 (collagen, type XVIII, alpha 1)
- Cfap70 (cilia and flagella associated protein 70)
- Rfx4 (regulatory factor X, 4 (influences HLA class II expression))
- Ak9 (adenylate kinase 9)
- Cep55 (centrosomal protein 55)
- Dnaaf2 (dynein, axonemal assembly factor 2)
- Kif19a (kinesin family member 19A)
- Jhy (junctional cadherin complex regulator)
- Gmnc (geminin coiled-coil domain containing)
- Foxj1 (forkhead box J1)
- Zmynd10 (zinc finger, MYND domain containing 10)
- Ccp110 (centriolar coiled coil protein 110)
- Ccdc88c (coiled-coil domain containing 88C)
- Rsph9 (radial spoke head 9 homolog (Chlamydomonas))
- Cfap54 (cilia and flagella associated protein 54)

Phenotype: abnormal ependyma motile cilium morphology
any structural anomaly of the tiny, motile hair-like projections from the epithelial cells that line the ventricles in the brain and the central canal of the spinal cord, which beat in concert and to move cerebrospinal fluid around the central nervous system
Identifier: MP:0011059
Synonyms: abnormal ependyma motile cilia morphology
Parent terms: is a abnormal ependyma morphology; is a abnormal motile cilium morphology
Child terms with annotated genes: abnormal brain ependyma motile cilium morphology (30); abnormal spinal cord motile cilium morphology (1)
